corticotropin-releasing hormone activity
Rattus norvegicus, Gene Ontology annotations

The action characteristic of corticotropin-releasing hormone (CRH), any of a number of peptides released by the mammalian hypothalamus into the hypophyseal-portal circulation in response to neural and/or chemical stimuli. Upon receptor binding, CRH increases the rate of corticotropin secretion by the anterior pituitary.

Identifier: GO:0017045
Synonyms: adrenocorticotropin-releasing hormone
Parent terms: is a hormone activity
Aspect: molecular function
Evidence codes: IBA biological aspect of ancestor; IDA direct assay; IEA electronic annotation; ISO sequence orthology

Genes annotated directly (2):
- Crh (corticotropin releasing hormone): enables, IBA; IEA; ISO
- Ucn (urocortin): enables, IDA PMID:7477349; IDA PMID:8703220; IBA; IEA; 1 more
